CGA (Homo sapiens): relations recorded in MSigDB transcription factor motif sets

CGA has its expression controlled by FOXF2; FOXL1; IRF1; LHX3; PRRX2; VSX1.